Organism: Sus scrofa
Source: Gene Ontology annotations
Aspect: biological process
Evidence codes: IEA electronic annotation

Genes annotated directly (2):
- GNA11 (G protein subunit alpha 11): involved in, IEA
- ITPR1 (inositol 1,4,5-trisphosphate receptor type 1): involved in, IEA

GO term: phospholipase C-activating G protein-coupled acetylcholine receptor signaling pathway
A phospholipase C-activating G protein-coupled receptor signaling pathway initiated by acetylcholine binding to its receptor on the surface of a target cell, and ending with the regulation of a downstream cellular process, e.g. transcription.
Identifier: GO:0007207
Synonyms: activation of phospholipase C activity by muscarinic acetylcholine receptor signalling pathway; muscarinic receptor signaling pathway via activation of PLC; phospholipase C-activating G-protein coupled acetylcholine receptor signaling pathway
Parent terms: is a phospholipase C-activating G protein-coupled receptor signaling pathway; is a G protein-coupled acetylcholine receptor signaling pathway
